microRNA set: GO0005883 neurofilament
Species: Mus musculus
Database: miEAA, miRWalk GO mature

microRNAs (10):
mmu-miR-223-3p, mmu-miR-541-5p, mmu-miR-206-3p, mmu-miR-124-3p, mmu-miR-200a-3p, mmu-miR-451a, mmu-miR-17-5p, mmu-miR-9-5p, mmu-miR-297a-5p, mmu-miR-758-3p
